Relations of Homo sapiens SMIM8 in curated interaction databases, through Pathway Commons

SMIM8 interacts with AQP3 (BioGRID) [PMID 33961781]; CTSG (BioGRID) [PMID 33961781]; HP (BioGRID) [PMID 33961781]; IGLC2 (BioGRID) [PMID 33961781]; LCP1 (BioGRID) [PMID 33961781]; LTF (BioGRID) [PMID 33961781]; MNDA (BioGRID) [PMID 33961781]; MPO (BioGRID) [PMID 33961781]; ORM1 (BioGRID) [PMID 33961781]; PPP2R5A (BioGRID) [PMID 33961781]; PPP2R5B (BioGRID) [PMID 33961781]; PRTN3 (BioGRID) [PMID 33961781]; RANBP6 (IntAct/BioGRID) [PMID 28514442, 33961781]; SERPINA1 (BioGRID) [PMID 33961781]; TF (BioGRID) [PMID 33961781]; TNIP2 (BioGRID) [PMID 27609421]; VIM (BioGRID) [PMID 33961781].